# antimonite secondary active transmembrane transporter activity

Organism: Escherichia coli K-12
Source: Gene Ontology annotations
Aspect: molecular function
Evidence codes: IBA biological aspect of ancestor; IDA direct assay

Enables the transfer of antimonite from one side of a membrane to the other, up its concentration gradient. The transporter binds the solute and undergoes a series of conformational changes. Transport works equally well in either direction and is driven by a chemiosmotic source of energy. Secondary active transporters include symporters and antiporters.

Genes annotated directly (1):
- arsB (arsenite/antimonite:H(+) antiporter): enables, IDA PMID:14970228; IBA

Identifier: GO:0042960
Parent terms: is a antimonite transmembrane transporter activity; is a secondary active transmembrane transporter activity
